regulation of multicellular organismal process
Arabidopsis thaliana, Gene Ontology annotations

Any process that modulates the frequency, rate or extent of a multicellular organismal process, the processes pertinent to the function of a multicellular organism above the cellular level; includes the integrated processes of tissues and organs.

Identifier: GO:0051239
Parent terms: is a regulation of biological process
Regulates: regulates multicellular organismal process
Child terms with annotated genes: regulation of multicellular organism growth (3); regulation of respiratory gaseous exchange (2); regulation of organ growth (20); regulation of behavior (1); positive regulation of multicellular organismal process (112); negative regulation of multicellular organismal process (143); regulation of morphogenesis of a branching structure (19); regulation of pollen tube growth (44); regulation of radial pattern formation (2); regulation of trichome patterning (7); regulation of adaxial/abaxial pattern formation (3); regulation of multicellular organismal development (435); regulation of stem cell population maintenance (4); regulation of stomatal complex patterning (14)
Aspect: biological process
Further genes annotated only to more specific terms: 540
Evidence codes: IEA electronic annotation

Genes annotated directly (1):
- NSN1 (GTP-binding family protein): involved in, IEA
